# autoimmune thyroiditis

Organism: Xenopus tropicalis
Source: Alliance of Genome Resources disease annotations
Evidence codes: IEA electronic annotation

An autoimmune disease of endocrine system that involves inflammation located in thyroid gland caused by the immune system reacting against its own tissues.

Associated genes (28):
- fas (Fas cell surface death receptor): marker via orthology, IEA based on FAS (Hsa)
- il6 (interleukin 6): implicated via orthology, IEA based on IL6 (Hsa)
- mhc2-dab (major histocompatibility complex, class II, DA beta): implicated via orthology, IEA based on HLA-DQB1 (Hsa), HLA-DRB1 (Hsa)
- cat (catalase, gene 1): marker via orthology, IEA based on CAT (Hsa)
- ctla4 (cytotoxic T-lymphocyte associated protein 4): implicated via orthology, IEA based on CTLA4 (Hsa)
- cat.3 (catalase, gene 3): marker via orthology, IEA based on CAT (Hsa)
- cat.2 (catalase, gene 2): marker via orthology, IEA based on CAT (Hsa)
- bank1 (B cell scaffold protein with ankyrin repeats 1): implicated via orthology, IEA based on BANK1 (Hsa)
- gjb2 (gap junction protein beta 2): marker via orthology, IEA based on Gjb2 (Rno)
- esr2 (estrogen receptor 2): implicated via orthology, IEA based on ESR2 (Hsa)
- cd40 (CD40 molecule, TNF receptor superfamily member 5): marker via orthology, IEA based on CD40 (Hsa)
- ptpn22 (protein tyrosine phosphatase non-receptor type 22): implicated via orthology, IEA based on PTPN22 (Hsa)
- zfat (zinc finger and AT-hook domain containing): implicated via orthology, IEA based on ZFAT (Hsa)
- tlr3 (toll like receptor 3): marker via orthology, IEA based on TLR3 (Hsa)
- mbl2 (mannose binding lectin 2): implicated via orthology, IEA based on MBL2 (Hsa)
- ifng (interferon gamma): marker via orthology, IEA based on Ifng (Rno) | implicated via orthology, IEA based on IFNG (Hsa)
- gja1 (gap junction protein alpha 1): marker via orthology, IEA based on Gja1 (Rno)
- tbx21 (T-box 21): marker via orthology, IEA based on Tbx21 (Rno)
- tg (thyroglobulin): implicated via orthology, IEA based on TG (Hsa), Tg (Rno); IEA based on TG (Hsa)
- LOC100494903 (intercellular adhesion molecule 5): marker via orthology, IEA based on ICAM1 (Hsa)
- LOC100494743 (intercellular adhesion molecule 5): marker via orthology, IEA based on ICAM1 (Hsa)
- cd40lg (CD40 ligand (TNF superfamily, member 5, hyper-IgM syndrome)): marker via orthology, IEA based on CD40LG (Hsa)
- tshr (thyroid stimulating hormone receptor): implicated via orthology, IEA based on TSHR (Hsa)
- gjb1 (gap junction protein beta 1): marker via orthology, IEA based on Gjb1 (Rno)
- hspd1 (heat shock protein family D (Hsp60) member 1): marker via orthology, IEA based on HSPD1 (Hsa)
- gata3 (GATA binding protein 3): marker via orthology, IEA based on Gata3 (Rno)
- lrp2 (LDL receptor related protein 2): implicated via orthology, IEA based on LRP2 (Hsa)
- mhc2-daa (major histocompatibility complex, class II, DA alpha): implicated via orthology, IEA based on HLA-DQA1 (Hsa); IEA based on HLA-DRA (Hsa)

Identifier: DOID:7188
Synonyms: lymphocytic thyroiditis; lymphomatous thyroiditis
Parent terms: is a autoimmune disease of endocrine system; is a thyroiditis
